microRNA set: Highly expressed in CD34 cell
Species: Mus musculus
Database: miEAA, Cellular miRNAome Highly expressed mature

microRNAs (9):
- mmu-let-7c-5p
- mmu-let-7f-5p
- mmu-miR-10a-5p
- mmu-miR-146b-5p
- mmu-miR-181a-5p
- mmu-miR-191-5p
- mmu-miR-26a-5p
- mmu-miR-486a-5p
- mmu-miR-92a-3p
